reproductive system morphology variant
Caenorhabditis elegans, WormEnrichr library Phenotype GeneRIF Predicted zscore

Set type: genes predicted for the term from their co-expression with genes already linked to it

Genes (200):
adr-1, alg-2, ama-1, ani-1, apc-17, apr-1, arid-1, arrd-1, atm-1, attf-2, bath-9, baz-2, bet-2, bltp-2, bmk-1, brf-1, C01G6.3, C05D9.7, C06B8.7, C08F1.10, C35E7.5, C39B5.2, C50F2.2, cam-1, capg-1,
cav-1, cbp-1, ccr-4, cdc-25.2, cdh-4, cdl-1, cdt-1, cec-4, cec-5, cec-8, ced-11, ced-4, ced-9, ceh-86, chd-3, chd-7, chdp-1, cht-1, citk-1, citk-2, clsp-1, cnt-2, coh-1, cya-1, cyd-1,
cyk-4, dpy-22, dpy-26, dpy-27, dpy-28, dsh-2, ebax-1, EEED8.15, efl-1, efn-4, egl-27, emb-5, eya-1, F12F6.1, F31A3.5, F33E2.5, F33H2.3, F44F1.6, F53B3.5, F53H1.4, F54D5.5, fbxc-40, fbxc-51, gei-4, gex-2,
gfl-1, gon-4, grld-1, gsox-1, hcp-1, hcp-6, hil-3, him-1, his-24, his-72, hmg-11, hmp-1, hmp-2, hrpa-1, hrpr-1, icp-1, igcm-3, ing-3, inx-2, inx-3, isw-1, jmjd-2, kle-2, lat-1, lbp-1,
let-418, let-526, let-711, lex-1, lin-36, lin-38, lin-54, mcd-1, mcm-7, mel-11, mel-28, mep-1, mes-4, mig-14, mtm-3, mys-2, noca-1, npp-10, npp-21, npp-3, nrd-1, orc-4, panl-3, pbrm-1, pcmd-1,
phf-10, pig-1, pis-1, pola-1, pole-1, pop-1, ppm-1.D, pqe-1, pqn-59, pqn-65, pqn-87, prp-8, rbr-2, rga-4, rha-1, rif-1.1, rig-4, sam-10, sas-1, scc-1, scc-3, sdc-1, set-16, sftb-1, sgo-1,
skr-21, smc-3, smc-4, smrd-1, snrp-200, spat-3, spdl-1, spr-5, spt-5, src-1, srgp-1, ssl-1, sto-1, sur-2, swsn-1, swsn-2.2, swsn-4, swsn-6, swsn-7, sys-1, T09B4.5, T24B8.3, T26C12.3, tam-1, ten-1,
tim-1, tlk-1, tmem-131, top-2, tres-1, trr-1, ubr-5, ulp-2, unc-37, unc-40, unc-59, unc-71, unc-84, usp-48, vab-1, W04A8.6, wnk-1, xpo-1, Y48G1C.8, Y53F4B.9, Y77E11A.7, Y82E9BR.17, zen-4, zip-7, ZK1053.4
